# 2'-deoxyribonucleotide biosynthetic process

Organism: Rattus norvegicus
Source: Gene Ontology annotations
Aspect: biological process
Evidence codes: IEA electronic annotation; ISO sequence orthology

The chemical reactions and pathways resulting in the formation of a 2'-deoxyribonucleotide, a compound consisting of 2'-deoxyribonucleoside (a base linked to a 2'-deoxyribose sugar) esterified with a phosphate group at either the 3' or 5'-hydroxyl group of the sugar.

Genes annotated directly (3):
- Rrm1 (ribonucleotide reductase catalytic subunit M1): involved in, IEA; ISO
- Rrm2 (ribonucleotide reductase regulatory subunit M2): involved in, ISO
- Rrm2b (ribonucleotide reductase regulatory TP53 inducible subunit M2B): involved in, IEA; ISO

Further genes annotated to more specific terms (15):
- Dguok (deoxyguanosine kinase)
- Nme3 (NME/NM23 nucleoside diphosphate kinase 3)
- Dtymk (deoxythymidylate kinase)
- Dut (deoxyuridine triphosphatase)
- Dctd (dCMP deaminase)
- Dck (deoxycytidine kinase)
- Cmpk1 (cytidine/uridine monophosphate kinase 1)
- Shmt1 (serine hydroxymethyltransferase 1)
- Tk2 (thymidine kinase 2)
- Tyms (thymidylate synthetase)
- Adk (adenosine kinase)
- Cmpk2 (cytidine/uridine monophosphate kinase 2)
- Tbpl1 (TATA-box binding protein like 1)
- Guk1 (guanylate kinase 1)
- Cdadc1 (cytidine and dCMP deaminase domain containing 1)

Identifier: GO:0009265
Synonyms: 2'-deoxyribonucleotide anabolism; 2'-deoxyribonucleotide biosynthesis; 2'-deoxyribonucleotide formation; 2'-deoxyribonucleotide synthesis
Parent terms: is a nucleotide biosynthetic process; is a 2'-deoxyribonucleotide metabolic process; is a deoxyribose phosphate biosynthetic process
Child terms with annotated genes: purine deoxyribonucleotide biosynthetic process (5); deoxyribonucleoside triphosphate biosynthetic process (7); pyrimidine deoxyribonucleotide biosynthetic process (12)
